Cancer Cachexia
Homo sapiens, Harmonizome dataset DisGeNET Gene-Disease Associations

Link: https://www.disgenet.org/browser/0/1/0/C1391732
Set type: disease
Association: gene-disease associations curated from genetic association studies
Measurement: genetic association by data aggregation from genome-wide association and other genetic association studies

Genes (106):
ACE2, ACVR2A, ACVR2B, ADRB1, AGT, AHSA1, AIMP2, AKT1, ALB, ANGPTL4, AR, ARHGDIB, AZGP1, BRD2, BRD4, CALR, CCL2, CLEC1B, CRK, CRP, CSF3, CSPG5, CXCL10, CXCL12, CXCL8,
CXCR4, DCD, DNER, EPHB2, FADD, FBXO32, FOXO3, FST, GCG, GDF15, GH1, GHRH, GHSR, GRAP2, GSK3B, HCRT, HIF1A, HSP90AA1, HSPA4, IFNG, IGF1, IGF1R, IGFBP3, IL10, IL13,
IL15, IL1A, IL1RN, IL4, IL6, JAK2, KRT10, LBP, LCN2, LEP, LIF, LIPE, MAP2K1, MAPK1, MAPK14, MC4R, MMP2, MMP9, MSTN, MTOR, MYD88, NMU, NPY, OSM, PAK1,
PAX7, PDK4, PLIN1, PNPLA2, POLDIP2, PTGS2, PTHLH, RARRES2, REN, RMC1, RNF19A, SELP, SLC39A14, SMUG1, STAT3, TGFB1, TICAM1, TLR4, TLR7, TNF, TNFSF13B, TRAF6, TRAP, TRIM63, TRIM69,
TSC22D1, TSC22D4, TWIST1, UCP2, VDR, XBP1
